abnormal palate bone morphology
Mus musculus (genes given as human orthologs), Harmonizome dataset MPO Gene-Phenotype Associations

any structural anomaly of the maxillary or palatine shelves that comprise the bones of the hard palate (Mammalian Phenotype Ontology, MP_0009891)

Link: http://www.informatics.jax.org/searches/Phat.cgi?id=MP:0009891
Set type: phenotype
Association: gene-phenotype associations from phenotyping studies of knockout mice
Measurement: association by various assays depending on phenotype

Genes (36):
- SGPL1 (sphingosine-1-phosphate lyase 1)
- PAX6 (paired box 6)
- WDR19 (WD repeat domain 19)
- CYP51A1 (cytochrome P450 family 51 subfamily A member 1)
- PAX9 (paired box 9)
- CSRNP1 (cysteine and serine rich nuclear protein 1)
- SCHIP1 (schwannomin interacting protein 1)
- GLG1 (golgi glycoprotein 1)
- DLX2 (distal-less homeobox 2)
- GLI3 (GLI family zinc finger 3)
- BMP7 (bone morphogenetic protein 7)
- FGFR2 (fibroblast growth factor receptor 2)
- EYA4 (EYA transcriptional coactivator and phosphatase 4)
- FGFR3 (fibroblast growth factor receptor 3)
- CDON (cell adhesion associated, oncogene regulated)
- HAND2 (heart and neural crest derivatives expressed 2)
- TGFB2 (transforming growth factor beta 2)
- JAG2 (jagged canonical Notch ligand 2)
- GLI2 (GLI family zinc finger 2)
- EDNRB (endothelin receptor type B)
- TBX22 (T-box transcription factor 22)
- DLX5 (distal-less homeobox 5)
- FOXC2 (forkhead box C2)
- EYA1 (EYA transcriptional coactivator and phosphatase 1)
- IRF6 (interferon regulatory factor 6)
- FOXF2 (forkhead box F2)
- PDS5B (PDS5 cohesin associated factor B)
- ARID5B (AT-rich interaction domain 5B)
- RSPO2 (R-spondin 2)
- PDGFC (platelet derived growth factor C)
- MSX1 (msh homeobox 1)
- MN1 (MN1 proto-oncogene, transcriptional regulator)
- BNC2 (basonuclin zinc finger protein 2)
- TIPARP (TCDD inducible poly(ADP-ribose) polymerase)
- ZEB1 (zinc finger E-box binding homeobox 1)
- PRRX1 (paired related homeobox 1)
